Organism: Homo sapiens
Source: ChEA3 tissue library, cervix
Content: genes co-expressed with the factor in samples of this tissue

Co-expressed genes (300):
COX5BP2, MYOCD, RP11-302M6.4, MINDY4, ST8SIA3, H1-1, RAC1P7, MIPEPP1, RP3-407E4.3, GABRB2, AIG1P1, AC013410.2, NUTM2HP, AC013410.1, RP11-927P21.6, DUX4, MYBPH, OCLM, SNX18P7, RP4-612C19.2, RLIMP2, AMMECR1LP1, ATP5MFP6, RP11-382D8.3, IGKV1OR2-108,
TPM3P1, COX6CP10, ANP32CP, RP11-478C1.8, AVPR2, MYL6P2, RP11-667M19.5, LDHAL6FP, ATP5MC1P6, ZSCAN5DP, RP3-406A7.5, RP11-624D20.1, FABP5P15, RP11-764I5.1, AC016909.2, RP4-581O6.1, GTF3AP1, RP11-692E14.1, HDAC1P2, MROH5, AC013286.1, RP5-1073F15.1, MTND4LP9, H3P26, RP11-309L24.6,
GGT8P, AC131056.6, EIF4HP1, BANF1P1, COX6B1P5, RP11-95J11.1, RP11-356O22.4, PHB1P2, KRT8P4, PDE1C, PHF5AP1, RP11-460B17.1, RPS2P41, RP3-348I23.3, COX7A2P1, RP4-592A1.2, ATP6V0CP2, RP11-81B10.2, SERBP1P4, MARK2P9, ALG3P1, WFDC12, CTD-2339M3.1, RP11-57B24.2, PRPS1P2,
RP11-109M19.4, SNRPGP3, CYCSP11, DPRXP3, ANGPTL8, SEPTIN7P1, NBPF2P, OR5BH1P, AC079741.2, AC005351.1, GTF2IP9, RP11-927P21.12, HSFX2, CTC-493P15.2, RPEL1, COX7CP1, RP11-95I19.2, RP11-241J12.1, AC010132.11, TEX38, AC007312.3, MRPL35P1, AURKC, AC006987.4, CTC-830E23.1,
CTD-2228K2.2, SPDYE21, TRAJ30, AC083862.6, CHCHD4P3, RP11-457I16.4, RPS3P2, H2AZP4, MED1, MORF4L1P1, RP13-685P2.7, RP11-504G3.4, POTED, TBCAP2, MTATP6P24, DDI2, C1orf146, BX072566.1, RP11-328C8.2, RP11-101O6.2, MTCO3P2, CBX3P5, RP11-731C17.1, RANP9, AADACL3,
RP11-214K3.5, DRP2, RAP1AP, RCVRN, RP11-572M11.2, AC114812.9, RP11-726G23.12, RP11-9M16.3, AC023271.1, UBE2CP1, RP11-831F12.3, RP11-46A10.6, RPL12P44, EIF4BP5, RP11-8L18.2, ZNF29P, GATA1, AC005033.6, PIP5K1A, RHBDL3, HNRNPH1P1, RP11-167P22.4, RP4-758J24.4, CTD-2017C7.3, POGZ,
MFSD1P1, ANO7, RP11-410C4.2, YPEL5P2, MARK3P3, INSRR, RP11-512F24.1, SH3GL1P1, TMEM72, RP11-692M12.5, DADB-127H9.10, TCF20, FOSL1P1, COQ10BP2, OR52J1P, RP11-629O1.3, DMRTC1, RP4-814D15.1, FCF1P7, TTC23L, RP3-497J21.1, DMRTC1B, RP11-206F17.2, RP3-425C14.6, RP11-82K18.2,
MAP2K4P1, AC010878.3, RP11-63A23.2, SH3BP5, OR7E117P, AP000351.4, CBLN3, LRRC38, SELENOV, CHODL, WNK1, OR7E155P, NUTM1, GABRQ, BTF3L4P1, RPS15AP10, RP11-240B13.2, OR6W1P, RP11-548K12.12, COLEC10, KIF25, RP11-427P5.3, RPS20P33, COX6CP13, RP11-11N6.1,
PBX2, PHB1P15, TNMD, RP11-255A11.4, RP11-325E14.5, MORF4L1P7, PLET1, ATP1B1P1, RP11-662B19.1, RP11-95P9.1, RP11-797H7.1, SORCS1, RP11-248E9.4, PIK3C2B, KRT17P7, FSTL4, CAMK1D, CTB-2L9.1, UBE2E1, CCT7P1, SLC13A4, RP11-12A20.11, RP11-12J10.3, RP11-62J1.3, BNIP3P42,
RP11-174O3.3, ZCCHC2, FBXW4P1, RP11-641C17.1, SHMT1P1, RP11-1060J15.3, SYCP2L, ARL5AP2, PTPRT, RP11-20I20.1, RP11-268I9.1, RP4-581F12.1, VDAC1P11, PHC1P1, PNMA5, RP4-809F4.1, TBX20, RP11-556O9.3, RP3-466I7.1, RP11-411G7.2, NANOGP5, CTD-2146O16.1, METTL27, NOP9, PPIAP30,
RP11-325E5.4, PHB1P21, RP11-589M4.4, CTD-3088G3.4, TMPRSS6, AL121578.7, NLRP6, SLCO2A1, HOXB9, CTD-2012J19.1, FCF1P4, LL0XNC01-131B10.2, ATXN7, CACNA2D4, RPL36AP48, RPS14P4, SLC35F3, RBMS1P1, RP11-1281K21.9, GLI2, DEFB132, CHIAP2, HSPE1P2, CAV3, SYT2,
DNAI2, CHADL, GMPPA, RP11-553D4.2, RPL26P9, MTCYBP14, AC007256.5, HIGD1AP16, RP13-225O21.5, AC127070.1, PIGCP1, RP11-329A14.2, RPL12P20, CTC-432M15.3, S100A3, HIPK2, CTD-2583A14.10, MTND1P3, RPL7P26, CTAGE14P, ARK2C, VSTM2B, PEG10, NRBF2P5, DAMA-236L13.20

Transcription factor: KCNIP3 (potassium voltage-gated channel interacting protein 3)
